Transcription factor: AHDC1 (AT-hook DNA binding motif containing 1)
Species: Homo sapiens
Database: ChEA3 tissue library, liver
Content: genes co-expressed with the factor in samples of this tissue

Co-expressed genes (300):
TOM1L2, JPH2, BMP1, TEAD3, CERCAM, WNT5A, COL5A1, ANXA8, NTF4, ASAP3, KRT223P, ZBTB47, SLC27A6, L1TD1, SLITRK6, PTGES, IRX2, OR2T10, A2ML1, OR7C1, ZBTB4, SNAI2, KRT5, TMTC2, ADAMTS7P3,
KRT17P1, PKP1, GRHL2, CPXM2, BNIPL, CDSN, DSC3, SH3GLB2, EFS, CDON, IRX2-DT, CCDC80, AHNAK2, RPL29P19, TNS4, CAPS, KRT6A, TENT5B, CASQ1, THBS3, PORCN, CTIF, OVCH2, RP11-339B21.8, MFAP5,
ATP2B4, SEMA4C, CNOT12, RP11-438L7.3, SEMA5A, SLC1A6, ANXA8L1, LYPD3, SDC3, CACNA2D3, FBN1, CORO6, PRR15, XAGE2, OR2T5, TGM1, BEAN1, NYNRIN, SPEG, PTK7, CD248, IVL, MAP3K6, CYP26B1, NOG,
ADAMTS6, STXBP6, WWC3, ERVV-1, SMCO3, EMILIN2, ITGB6, VGLL3, PROM2, POU3F1, SLC2A1, MOXD1, COL17A1, CHST14, CUEDC1, DSG3, RERE, KRT24, SGSM2, LAMA3, MINK1, SEMA3C, SRGAP2, IFT140, MARVELD1,
TMEM43, KCTD1, MXRA8, KANK4, GABRP, ZNF362, RP11-807H22.6, PXN, TIMP3, RECK, GOLGA6L2, MED15, SPINT3, NCKAP5L, SSTR4, C5orf46, UBL3, KRT14, GPR78, NME2P1, PRX, KCNMB4, IL38, TCEAL4, CGB7,
AC087650.1, IRX1, VTCN1, PLEKHG4B, CTB-60B18.22, RP5-944M2.4, RP5-1155K23.4, MICAL3, TENM3, MICALL1, TTC7A, WIZ, GRAMD2A, TH, SCEL, UCN2, ZBTB22, P2RX2, PIP5K1C, OR7E91P, PPP1R13L, HCFC1R1, ADGRF4, PLSCR5, CCDC89,
LRRTM3, CMKLR2, AC004870.5, OR2T35, SLC39A2, KRT17P2, C8orf58, CDKN2B, TFAP2C, UPK3BL1, MXRA5, GJA5, MEIS3, TNNT3, TCEAL3, GREB1L, GGTLC2, CITED2, LPL, SLC9A1, RIPOR1, NLGN2, KRTAP2-3, ZNF213, CDH10,
RGCC, ZNF783, KCTD16, GOLGA2, ASAP2, PRAG1, MSLNL, CCN1, ANKFN1, BRF1, XG, FBRS, CLEC16A, CTB-60B18.23, COL1A2, WDR62, ZNF865, PIEZO1, KRT16P5, PLEC, C22orf23, EVI5L, PRELID2P1, MNMIP1, NISCH,
WFDC6, OSR1, KIAA0513, NTN5, BICRA, CHST2, METTL21C, ACAP3, PSG5, COL7A1, KCNC3, ATF6B, ZNF395, TFE3, TRIP10, FAM181B, MPRIP, LAYN, ADAMTSL5, MEGF8, DYRK1B, OR2T11, SH3BP5L, DLGAP4, TBX18,
BOLA3P2, NFATC4, SYDE1, TCP11L1, EPN2, FGF18, TAOK2, UNC13D, PPP1R37, BTBD2, POLR2MP1, DVL1, ZC3H4, GALNT6, ZNF827, SAMD4B, TBKBP1, ZBED2, CHD3, FANK1, NECTIN4, PKD1, B3GNT9, CACTIN, RAI1,
CUX1, ZER1, PTPN21, APOOP4, KRT17, DTX3, JDP2, TEX13A, SLC12A4, FKRP, MXD4, CLEC1A, RAP1GAP2, TNXB, GIGYF1, SLC39A13, KCTD4, EPGN, FGD1, OR10A3, RP11-100G15.7, PAGE3, SNX33, HNRNPA1P33, GOLGA2P7,
ZDHHC8, CAPNS1, MARCHF10, PACS2, NIPAL3, OBSL1, GNG13, ANKRD52, SLC18A3, CLEC7A, CHIAP2, DENND2B, MFAP2, SRC, GJB3, SCAF1, FBF1, PPP1R12C, EHD2, ERCC6, GYS1, NOD2, NUMBL, CCDC71, HAND1
